Phenotype: Hyperpolarized transepithelial nasal potential difference
Species: Homo sapiens
Database: Human Phenotype Ontology gene annotations
Description: Increased (more negative) voltage across the nasal epithelium.
Identifier: HP:6000100
Parent terms: is a Abnormal respiratory system physiology

Genes with this phenotype in their diseases (3):
- CFTR (CF transmembrane conductance regulator): cystic fibrosis (OMIM:219700)
- FCGR2A (Fc gamma receptor IIa): cystic fibrosis (OMIM:219700)
- TGFB1 (transforming growth factor beta 1): cystic fibrosis (OMIM:219700)

Genes in whose patients this phenotype was looked for and not seen (1):
- SCNN1A (sodium channel epithelial 1 subunit alpha): bronchiectasis with or without elevated sweat chloride 2 (OMIM:613021, 0/1)
